Organism: Homo sapiens
Source: Harmonizome dataset HuGE Navigator Gene-Phenotype Associations
Set type: phenotype
Association: gene-phenotype associations by automated GWAS curation
Measurement: genetic association by text-mining

Genes (7):
- ACE (angiotensin I converting enzyme)
- AGT (angiotensinogen)
- AGTR1 (angiotensin II receptor type 1)
- HMOX1 (heme oxygenase 1)
- NPHP1 (nephrocystin 1)
- PKD2 (polycystin 2, transient receptor potential cation channel)
- PKHD1 (PKHD1 ciliary IPT domain containing fibrocystin/polyductin)

Gene set: Polycystic Kidney Diseases
